Alatina alata: curated Gene Ontology annotations
Source: UniProt-GOA
Evidence codes: EXP inferred from experiment

extracellular region (cellular component, GO:0005576)
- Q9GNN8 (Toxin CaTX-A): located in, EXP PMID:10964708

nematocyst (cellular component, GO:0042151)
- Q9GNN8: located in, EXP PMID:10964708
